GO term: negative regulation of cytoplasmic translational initiation in response to stress
Species: Candida albicans SC5314
Database: Gene Ontology annotations
Description: Any process that stops, prevents or reduces the rate of cytoplasmic translation initiation as a result of a stimulus indicating the organism is under stress.
Identifier: GO:1990625
Parent terms: is a negative regulation of translation in response to stress; is a negative regulation of translational initiation in response to stress; is a negative regulation of cytoplasmic translational initiation; is a regulation of cytoplasmic translational initiation in response to stress
Aspect: biological process
Evidence codes: IEA electronic annotation

Genes annotated directly: acts upstream of or within, IEA (4):
GCN2 RMS1 DED1 HOG1
